Brooke-Spiegler syndrome
Danio rerio, Alliance of Genome Resources disease annotations

A skin disease that is characterized by the development of several types of tumors from the skin, has material basis in heterozygous mutation in the CYLD gene on chromosome 16q12.

Identifier: DOID:0050693
Synonyms: Ancell-Spiegler cylindromas; BRSS; BSS; CYLD cutaneous syndrome; dermal eccrine cylindroma; familial cylindromatosis
Parent terms: is a autosomal dominant disease; is a Skin Neoplasms; is a Hereditary Neoplastic Syndromes
Evidence codes: IEA electronic annotation

Associated genes (2):
- cyld2 (cylindromatosis (turban tumor syndrome) 2): implicated via orthology, IEA based on CYLD (Hsa)
- cyld (CYLD lysine 63 deubiquitinase): implicated via orthology, IEA based on CYLD (Hsa)
